Organism: Homo sapiens
Source: miEAA, miRTarBase mature

microRNAs (3):
- hsa-let-7a-5p
- hsa-miR-8485
- hsa-miR-323a-3p

microRNA set: KIAA2026
